GO term: structural molecule activity
Species: Canis lupus familiaris
Database: Gene Ontology annotations
Description: The action of a molecule that contributes to the structural integrity of a complex.
Identifier: GO:0005198
Parent terms: is a molecular_function
Child terms with annotated genes: structural constituent of ribosome (435); structural constituent of cytoskeleton (66); extracellular matrix structural constituent (84); structural constituent of eye lens (23); structural constituent of bone (1); structural constituent of muscle (23); structural constituent of nuclear pore (19); structural constituent of myelin sheath (11); structural constituent of skin epidermis (44); structural constituent of chromatin (62); structural molecule activity conferring elasticity (4); structural constituent of synapse (19); structural constituent of cytoplasmic lattice (3); protein complex scaffold activity (21); structural constituent of proteasome (6); structural constituent of nuclear lamina (2)
Aspect: molecular function
Further genes annotated only to more specific terms: 744
Evidence codes: IBA biological aspect of ancestor; IEA electronic annotation

Genes annotated directly: enables, IEA (135):
- A0A8I3ML75
- A0A8I3NVQ1
- A0A8I3PBH5
- A0A8I3PEZ2
- A0A8I3PND8
- ATP5F1D (ATP synthase F1 subunit delta)
- B2M (beta-2-microglobulin)
- BFSP1 (beaded filament structural protein 1)
- BFSP2 (beaded filament structural protein 2)
- CLDN1 (claudin 1)
- CLDN10 (claudin 10)
- CLDN11 (claudin 11)
- CLDN14 (claudin 14)
- CLDN15 (claudin 15)
- CLDN16 (claudin 16)
- CLDN17 (claudin 17)
- CLDN18 (claudin 18)
- CLDN19 (claudin 19)
- CLDN2 (claudin 2)
- CLDN20 (claudin 20)
- CLDN24 (claudin 24)
- CLDN25 (claudin 25)
- CLDN3 (claudin 3)
- CLDN4 (claudin 4)
- CLDN5 (claudin 5)
- CLDN6 (claudin 6)
- CLDN7 (claudin 7)
- CLDN8 (claudin 8)
- CLDN9 (claudin 9)
- CLTA (clathrin light chain A)
- CLTB (clathrin light chain B)
- CLTC (clathrin heavy chain)
- CLTCL1 (clathrin heavy chain like 1)
- COPA (COPI coat complex subunit alpha)
- COPB1 (COPI coat complex subunit beta 1)
- COPB2 (COPI coat complex subunit beta 2)
- COPE (COPI coat complex subunit epsilon)
- COPG1 (COPI coat complex subunit gamma 1)
- COPG2 (COPI coat complex subunit gamma 2)
- CROCC (ciliary rootlet coiled-coil, rootletin)
- CRYAA (crystallin alpha A)
- CRYAB (crystallin alpha B)
- CTNNA1 (catenin alpha 1)
- CTNNA2 (catenin alpha 2)
- DES (desmin)
- EPB41 (erythrocyte membrane protein band 4.1)
- EPB41L1 (erythrocyte membrane protein band 4.1 like 1)
- EPB41L2 (erythrocyte membrane protein band 4.1 like 2)
- EPB41L3 (erythrocyte membrane protein band 4.1 like 3)
- FGB (fibrinogen beta chain)
- FGG (fibrinogen gamma chain)
- FLG (filaggrin)
- GFAP (glial fibrillary acidic protein)
- HMGCL (3-hydroxy-3-methylglutaryl-CoA lyase)
- HMOX1 (heme oxygenase 1)
- IBSP (integrin binding sialoprotein)
- IFFO1 (intermediate filament family orphan 1)
- IFFO2 (intermediate filament family orphan 2)
- INA (internexin neuronal intermediate filament protein alpha)
- KRT10 (keratin 10)
- KRT12 (keratin 12)
- KRT127 (keratin 127)
- KRT14 (keratin 14)
- KRT18 (keratin 18)
- KRT20 (keratin 20)
- KRT222 (keratin 222)
- KRT23 (keratin 23)
- KRT24 (keratin 24)
- KRT25 (keratin 25)
- KRT26 (keratin 26)
- KRT27 (keratin 27)
- KRT28 (keratin 28)
- KRT3 (keratin 3)
- KRT31 (keratin 31)
- KRT32 (keratin 32)
- KRT33B (keratin 33B)
- KRT34 (keratin 34)
- KRT35 (keratin 35)
- KRT36 (keratin 36)
- KRT37 (keratin 37)
- KRT38 (keratin 38)
- KRT39 (keratin 39)
- KRT40 (keratin 40)
- KRT41 (keratin 41)
- KRT72 (keratin 72)
- KRT73 (keratin 73)
- KRT74 (keratin 74)
- KRT75 (keratin 75)
- KRT76 (keratin 76)
- KRT77 (keratin 77)
- KRT78 (keratin 78)
- KRT80 (keratin 80)
- KRT81 (keratin 81)
- KRT82 (keratin 82)
- KRT83 (keratin 83)
- KRT84 (keratin 84)
- KRT85 (keratin 85)
- KRT86 (keratin 86)
- KRT88 (keratin 88)
- KRT9 (keratin 9)
- KRTAP11-1 (keratin associated protein 11-1)
- KRTAP24-1 (keratin associated protein 24-1)
- KRTAP25-1 (keratin associated protein 25-1)
- KRTAP27-1 (keratin associated protein 27-1)
- KRTAP3-1 (keratin associated protein 3-1)
- LMNA (lamin A/C)
- LMNB1 (lamin B1)
- LMNB2 (lamin B2)
- LOC100683250 (keratin, type II cytoskeletal 3-like)
- LOC100686187 (keratin-associated protein 13-1-like)
- LOC100686265 (keratin-associated protein 13-1-like)
- LOC102151831 (keratin-associated protein 3-3)
- LOC482919 (claudin-22)
- LOC607206 (vimentin-like)
- NEFH (neurofilament heavy chain)
- NEFL (neurofilament light chain)
- NEFM (neurofilament medium chain)
- NES (nestin)
- OLFM4 (olfactomedin 4)
- OTOG (otogelin)
- PLEC (plectin)
- PPL (periplakin)
- PRPH (peripherin)
- SEC13 (SEC13 homolog, nuclear pore and COPII coat complex component)
- SEC31A (SEC31 homolog A, COPII coat complex component)
- SNTA1 (syntrophin alpha 1)
- SNTB1 (syntrophin beta 1)
- SNTB2 (syntrophin beta 2)
- SNTG1 (syntrophin gamma 1)
- SNTG2 (syntrophin gamma 2)
- STX2 (syntaxin 2)
- SYNC (syncoilin, intermediate filament protein)
- SYNM (synemin)
- TTN (titin)
- VCL (vinculin)

Genes annotated directly: enables, IBA (9):
- ACTL7A (actin like 7A)
- ACTL7B (actin like 7B)
- GPS1 (G protein pathway suppressor 1)
- POPDC2 (popeye domain cAMP effector 2)
- POPDC3 (popeye domain cAMP effector 3)
- PSMD11 (proteasome 26S subunit, non-ATPase 11)
- PSMD6 (proteasome 26S subunit, non-ATPase 6)
- UPK1B (uroplakin 1B)
- UPK2 (uroplakin 2)

Genes annotated directly: enables, IBA; IEA (10):
- ARC (activity regulated cytoskeleton associated protein)
- DSP (desmoplakin)
- DST (dystonin)
- EVPL (envoplakin)
- LYRM4 (LYR motif containing 4)
- MACF1 (microtubule actin crosslinking factor 1)
- POPDC1 (popeye domain cAMP effector 1)
- PSMD13 (proteasome 26S subunit, non-ATPase 13)
- SEC31B (SEC31 homolog B, COPII coat complex component)
- VPS25 (vacuolar protein sorting 25 homolog)
